Organism: Danio rerio
Source: Gene Ontology annotations
Aspect: biological process
Evidence codes: ISS sequence or structural similarity

Genes annotated directly (1):
- spns2 (SPNS lysolipid transporter 2, sphingosine-1-phosphate): involved in, ISS

Further genes annotated to more specific terms (5):
stk39, lrch1, dock8, zgc:153759, ripor2

GO term: regulation of T cell migration
Any process that modulates the frequency, rate or extent of T cell migration.
Identifier: GO:2000404
Synonyms: regulation of T lymphocyte migration; regulation of T-cell migration; regulation of T-lymphocyte migration
Parent terms: is a regulation of lymphocyte migration
Regulates: regulates T cell migration
Child terms with annotated genes: regulation of T cell chemotaxis (1); negative regulation of T cell migration (2); positive regulation of T cell migration (3)
